Organism: Drosophila melanogaster
Source: Alliance of Genome Resources disease annotations
Evidence codes: IEA electronic annotation

Associated genes (8):
- hay (haywire): implicated, CEA (hay<nc2rv8>|Df(3L)Ez7) PMID:1458540; CEA (hay<nc2rvP18>) PMID:1458540; CEA (hay<nc2rvP18>|Df(3L)Ez7) PMID:1458540; 3 more | implicated via orthology, IEA based on ERCC3 (Hsa), SSL2 (Sce)
- mei-9 (meiotic 9): implicated via orthology, IEA based on ERCC4 (Hsa), xpf-1 (Cel)
- mus201 (mutagen-sensitive 201): implicated via orthology, IEA based on RAD2 (Sce), xpg-1 (Cel)
- pic (piccolo): implicated via orthology, IEA based on ddb-1 (Cel)
- PolH (DNA polymerase eta): implicated, CEA (PolH<Exc2.15>) PMID:24553286; CEA (Df(3L)BSC284|PolH<Exc2.15>) PMID:24553286 | implicated via orthology, IEA based on RAD30 (Sce)
- Xpac: implicated via orthology, IEA based on XPA (Hsa), xpa-1 (Cel)
- Xpc: implicated via orthology, IEA based on RAD4 (Sce), XPC (Hsa), xpc-1 (Cel)
- Xpd: implicated, CEA (P{lacW}Xpd<SH2137>|M{Xpd.R683W}unspecified) PMID:25431422; CEA (P{lacW}Xpd<SH2137>|M{Xpd.G47R}unspecified) PMID:25431422; CEA (P{lacW}Xpd<SH2137>|M{Xpd.D234N}unspecified) PMID:25431422; 2 more | implicated via orthology, IEA based on ERCC2 (Hsa), RAD3 (Sce)

Further genes annotated to more specific terms (1):
Ercc1

Disease: xeroderma pigmentosum
A syndrome that is characterized by a deficiency in the ability to repair ultraviolet damage that has material basis in autosomal recessive inheritance of DNA repair.
Identifier: DOID:0050427
Synonyms: Kaposi's disease; Kaposi disease
Parent terms: is a autosomal recessive disease; is a pre-malignant neoplasm; is a pigmentation disease; is a syndrome; is a photosensitivity disease; is a Skin Abnormalities; is a Genetic Skin Diseases; is a DNA Repair-Deficiency Disorders
Child terms with annotated genes: XFE progeroid syndrome (2); xeroderma pigmentosum group A (2); xeroderma pigmentosum group C (1); xeroderma pigmentosum group D (1); xeroderma pigmentosum variant type (1); xeroderma pigmentosum group F (1); xeroderma pigmentosum group G (1); xeroderma pigmentosum group B (1)
